Set: Caudoputamen
Species: Mus musculus (genes given as human orthologs)
Database: Harmonizome dataset Allen Brain Atlas Adult Mouse Brain Tissue Gene Expression Profiles
Set type: tissue
Association: gene-tissue associations by differential expression of gene across tissues
Measurement: gene expression by in situ hybridization

High expression (475):
SMAD4, RPS6KA5, SYNDIG1L, P4HA1, PPP1CA, ACVR1C, RASGRP2, ITGA5, ZSWIM6, JCAD, TBC1D8, RASD2, ACVRL1, SLC41A1, TPST1, PPP2R2A, SMPD3, KCNK2, B3GNT2, GPR155, PARD3, GCNT2, ACTN1, ARG2, STK26,
ADORA2A, ABLIM2, BAG5, MBNL2, RIC8B, COCH, PPP1R9A, CYLD, STRN, KCNA4, BCR, SUN2, ELMOD1, ACY1, ST8SIA3, CDHR3, SHB, RARB, CD4, PPP1R1B, SRM, PDPK1, DACH1, GNB5, TACR1,
PMEPA1, DGKI, AFF3, IVNS1ABP, SPEG, GSG1L, PRKAR2B, ADCY5, LZTS3, VRK1, CHMP1B, SPOCK3, GPR6, HPCA, GPRIN3, CBR3, GPR146, SH2D5, TESC, GNAL, INF2, SH3RF2, DRD2, TSEN34, KCNJ2,
KAZN, MME, SOX8, BCL11B, C3orf70, GRIPAP1, RGS20, PCP4, SERPINA9, PDE10A, CDC42EP3, ELAPOR1, DGKB, CPNE5, ARHGEF9, C10orf90, FRMD8, KDM3A, LINGO3, PHACTR1, PDE7B, LDLRAD4, GPR88, AP1S1, RASGEF1B,
ASIC4, FAM171A1, CIPC, TMEM88, RGS2, AKAP1, LPL, CEBPD, TNFRSF8, SLC35E1, PPP3CA, LRRK2, KIAA0232, LPCAT4, RYR1, CHRM4, ARL4D, RPS6KA4, FHIP2B, DRD1, CACNG4, ZNF180, CDK19, PPP1R16B, MLLT10,
SCN4B, ATP5MF-PTCD1, NAA40, TRAIP, RGS9, CNST, HTR1B, DLX6, OR11L1, CAP1, CACNB1, OSBPL8, INSYN1, GNG7, THSD7A, SLC25A27, TOMM70, GPR158, RGS7BP, PTPN5, TEX47, FBXL16, DDOST, TMEM263, CACNA2D3,
TENT2, IPPK, PLS1, ATP2B1, SORBS1, CLIP4, MARK2, FOXO1, KCNIP2, RNF103, RAD18, RBFOX1, MN1, MYH10, OGA, NGEF, MICU1, SPATA2L, MCHR1, DLG4, HMBS, SORCS2, MYT1L, FCHO1, REM2,
CD47, SUMO3, GPC2, GRID1, CCNG2, RHOBTB2, NETO1, RPS6KA3, CHTF8, TTLL11, SLC2A13, ANK3, CRYBG3, TDRP, SCMH1, PPP6R1, H1-2, CNOT7, SPRED1, FAM110B, RCE1, PLCL2, POU3F4, GPD1, PHYHIP,
SYT14, SLK, DLGAP3, GTF3C1, CCDC12, KLF9, ASH1L, RASGEF1A, AREL1, SPRY2, SLC35F3, CYB5A, TAF1A, DZIP1L, ACTL6B, CA12, MYO1B, ID4, OTOP1, USP28, PPP1R7, ZNHIT2, GLCCI1, GABRD, CUZD1,
CCND2, SLC35D3, WDR4, CTNNA1, EGR4, TRIM35, C11orf87, DOLPP1, PRKCB, DGKH, MEIS2, TCTN3, DOCK4, PTTG1IP, AMZ1, SYNPO, NUP93, KCNS2, SYTL5, LAMC1, DHX32, CA11, GPR83, NECAB2, PIGW,
SERPINE2, TREM2, YPEL2, KREMEN1, OTULINL, KLHL2, CHST11, SRSF7, SCUBE3, TMOD1, PRADC1, FAM111A, ITGA9, LTV1, ORMDL2, EML5, TRERF1, TIAM2, WDR17, PDZD8, OR8I2, GAS2L3, CLRN1, PENK, PLXNA2,
CLVS1, KPTN, GALNT6, CACNB2, CSNK1G1, ATF6, PEX16, PIK3C2B, ANKS1B, SOWAHA, ZAN, ABI2, GAMT, ROBO2, PLPPR4, NRG2, PJA2, ZNRF1, CNR1, GUCY1A1, NDFIP2, PPP1R2, SMARCD3, ZNF385B, ZBTB17,
TTYH1, MRTFB, SPTBN1, TCP11X2, ACTG2, GTF2A1, TLE1, PHC1, AFG1L, KIF11, NPAS2, UPK3B, ZDHHC14, CALN1, FLRT3, SLC35F4, XRN2, ARPC2, SYT12, ZNF280C, SERTAD4, ARPP21, METTL9, LRRC10B, TLNRD1,
PPP4R4, ARHGAP23, CACNA1H, CORO1B, CHST15, MAN2B1, EFS, NETO2, MSL1, ECE1, BAIAP2, MAN1A1, MBD2, SEMA5B, GMEB1, SAMD12, OR5J2, SMG5, TLE4, DPY19L3, ARPP19, AP1AR, CLSPN, CEP63, FAR1,
KCTD11, PLEKHA5, ASPHD2, MAPK1, DHRS9, CDC14B, MCTP1, ARL5C, FBXL3, REC114, MLF2, MAPK8IP1, TET1, MED13, SMIM14, CAMK2B, NEXN, PDYN, ATP2B2, PRKCE, GRINA, MRPS33, CCDC187, DGAT2, KCNT1,
DENND4C, SELENOW, ARF3, UNC79, PRKCI, LRRTM3, NFS1, CHMP3, R3HDM4, RTKN, SMARCC1, GRIK5, SLC10A2, ATG16L1, METTL13, HEXB, LRP6, TRIM59, OPN1SW, KCNMB3, SLC30A7, SLC4A4, MAN2A1, TRMT61A, SERINC4,
TAC1, IL1RAPL2, STK32C, SCRN1, LRRC7, ZNF76, PPP3R1, HNRNPM, NCKAP1, GATA3, SF3B5, TMED7, PLD3, GNB4, LZTS1, BIRC7, TANC2, PLD4, PTPMT1, RRAGD, TNFAIP6, PDE3A, FOXO3, CCNA2, NTSR2,
OSBP, TMBIM4, CWC22, MLLT6, H2BC17, ADD1, CYP4A11, RGS4, CTCF, PCDHGA10, SMARCA1, RUNDC1, HRAS, CNNM4, RAPGEF2, ERC2, RNASEL, S100PBP, SMARCD1, TLK1, ME2, STXBP3, PCMTD1, BCCIP, SKP2,
CKM, RAB3D, MTCL1, ZNF236, KCNJ4, CHST1, ARHGAP19, GPANK1, WNT2, CPLX3, RRM2, KCNQ5, CCM2, CYP46A1, ALCAM, AKT2, THBS4, PLCB1, MOCOS, MBD3, QRICH1, FAT3, GBA2, DLGAP2, E2F7

Low expression (361):
VWDE, SLC2A4, HHAT, RELB, BTBD3, ALDH9A1, IL1R2, ABCC6, ADCY8, GBA1, TMEM145, ADCYAP1, AQP9, ORC5, SYP, B3GALT4, TRMT11, NSUN4, FAIM2, HECTD2, DPT, OLFM1, MAP3K20, ATP13A2, CSDC2,
PAX9, EDDM3B, STMN2, LYZL4, ZNF263, EMC6, PPEF2, PODXL2, ARID5B, CEP41, SASS6, NUFIP1, EPS8L3, KLHDC2, MRPL32, PGAP4, MOGAT2, FTCD, HCK, SIGLEC9, KCNE3, SLC9B2, KIF12, STRIP1, HAL,
MTHFD1L, BEX3, COL9A1, MARCHF1, SYT13, UGT2B28, WDR25, SLC38A4, BIN1, DPAGT1, B3GNT5, HERC3, MCM9, NECTIN1, IL17RC, KLHL34, DCTD, KATNBL1, TANC1, LASP1, ARHGEF1, KNDC1, TADA2A, USP8, PEA15,
DTX1, PPP2R2B, FOXI1, RERE, TMED4, UNC119, GJB5, CLN3, MYC, DISP2, OPTN, PRRX2, STXBP1, EPHB3, CAMK2D, TUBD1, SGCD, ACRV1, SLC4A8, MAST2, SCAMP4, SLC13A2, GALNT1, CLYBL, SELL,
LETMD1, VAV1, MYB, P3H1, SPARCL1, SULT1C3, SLC22A12, STK4, B3GNT8, TCEA3, SLCO1B3, HERPUD1, MAST1, LSAMP, CCDC136, TTC4, HSD3B1, NAA80, GRIK1, NUTF2, CHPT1, PLA2G12A, TNFRSF11B, NTNG1, ATM,
P2RY10, DNAJC6, PPM1G, GDAP1L1, STMN3, ZBTB41, LYRM1, TAF1D, PITPNM1, GRM2, FGD6, LHX5, ATOSB, STAT3, MUSTN1, MORF4L1, TMEM59L, PLG, FGF19, ORAI1, GLI3, GNAT2, RPN1, SULT6B1, CCNE2,
VWA5B2, SLC6A14, YPEL4, SAMD11, ZBTB40, ZNF24, WDR77, CCDC182, UTP3, ATP5IF1, SGCG, BIK, ZCRB1, SPECC1, BARX2, RC3H1, SLC34A1, GYS1, ATP6V1A, APOC4, MTNAP1, PRMT7, CASP9, CMTM4, PAK1,
DKK1, FCRLA, PTH, NDRG3, BET1, COPE, PJVK, BCL6, ANKRD13D, SFN, TNRC6A, PRKAR2A, SYTL3, UPP2, RPS7, APMAP, COLEC11, KLK3, SLC38A7, SLC27A4, EXOSC1, SYT4, MFSD6, PANX3, FAU,
HAPSTR1, IFT81, KDF1, SLC13A3, SLBP, TFPI2, NICN1, GALM, NCAPH2, LRRC61, TNFRSF21, KCNIP1, MCCC1, TAGLN3, NTF4, B4GALT5, IFT122, GMDS, NAP1L5, KIF1A, LAS1L, WNT4, PRSS45P, CFAP418, NPDC1,
MAGED2, CD200, NIF3L1, TRIM25, CGRRF1, TTLL12, ARHGAP12, RAN, TFRC, GALNT7, TMED6, REPS1, WNT7A, FOXD3, CYB5D1, DYNC1I1, FBXO17, ALDOB, AMPH, GPR87, SMIM3, SZT2, PCBD2, BEND6, CETN3,
LMOD2, STIP1, GABBR2, TLCD3B, RWDD2A, KAT5, SUSD4, KIAA0513, BCL2A1, GJB6, TSPAN6, SEZ6L, E4F1, SEPTIN3, CBLN4, HLA-DQA1, SPZ1, SNAP91, IGSF3, ARRB2, AGPAT3, HEATR5A, PRKG2, TBC1D25, FOLR2,
ADPRH, CCL22, SLC44A4, YWHAH, CAMSAP3, KCNE4, CLCC1, SMTN, PRKAR1A, TSHB, VPS50, RASGRF1, TRIM3, RPUSD4, CEPT1, PRXL2B, LAIR1, FAM89B, HMGCS2, PLCH1, BTD, TBCB, RNASEH2A, SLC35B2, MAP6,
CTIF, VAMP1, KRT36, ABCC8, WDFY3, C1orf52, NDUFA12, FLNB, TCEA2, LPAR5, RPS26, MMP9, CALR3, CRLF2, RCN2, PLCXD2, CEP170B, RESP18, CD200R1, SPRR1A, NDUFB4, ANKRD1, SMC1B, CISD2, TAT,
HAX1, ADAM11, TNFRSF12A, DPYSL2, NUDCD2, UBE2N, TARS1, GLDN, KCNC2, APOA2, RWDD2B, CHP1, SLC20A1, ERAS, ENSA, RAB3IL1, MSTO1, SLC17A6, CCT4, IMPA2, VPS35L, CSRP3, NOXRED1, PCBP4, TESPA1,
LRCOL1, TSPAN4, GLUD1, CMAS, LCT, FUNDC1, LSM2, NUDT4, ETV6, PGBDF, C2orf42
